muscle cell cellular homeostasis
Homo sapiens, Gene Ontology annotations

The cellular homeostatic process that preserves a muscle cell in a stable functional or structural state.

Identifier: GO:0046716
Parent terms: is a cellular homeostasis
Aspect: biological process
Evidence codes: IBA biological aspect of ancestor; IDA direct assay; IEA electronic annotation; IMP mutant phenotype; ISS sequence or structural similarity; TAS traceable author statement

Genes annotated directly (9):
- ALDOA (aldolase, fructose-bisphosphate A): involved in, IMP PMID:14615364
- BAG3 (BAG cochaperone 3): involved in, IMP (occurs in cardiac muscle tissue; occurs in skeletal musculature) PMID:19085932; IBA; IEA
- CAPN3 (calpain 3): involved in, TAS PMID:19386580
- CHRNA1 (cholinergic receptor nicotinic alpha 1 subunit): involved in, IMP PMID:8872460
- LARGE1 (LARGE xylosyl- and glucuronyltransferase 1): involved in, ISS; IEA
- MSTN (myostatin): involved in, IDA PMID:19357233
- MTM1 (myotubularin 1): involved in, IBA
- PFKM (phosphofructokinase, muscle): involved in, IMP PMID:6444532
- SGCZ (sarcoglycan zeta): involved in, TAS PMID:17438352

Genes annotated directly: involved in, ISS (4):
DMD, SRF, SOD1, LARGE2

Complexes and other annotated entities (1):
- hsa-miR-155-5p: involved in, ISS (occurs in aorta smooth muscle tissue; happens during response to nutrient; happens during response to cholesterol; occurs in bone marrow macrophage; occurs in smooth muscle cell)
